Relations of Homo sapiens PPP1R3C in curated interaction databases, through Pathway Commons

PPP1R3C interacts with AASDHPPT (IntAct/BioGRID) [PMID 28514442, 33961781]; ACTBL2 (IntAct/BioGRID) [PMID 28330616]; APP (BioGRID) [PMID 21832049]; ARG2 (BioGRID) [PMID 33961781]; DBN1 (IntAct/BioGRID) [PMID 28330616]; EEA1 (BioGRID) [PMID 26186194]; ELAVL1 (BioGRID) [PMID 19322201]; EPM2A (IntAct/BioGRID) [PMID 14532330, 18070875, 26493215, 30041081]; GNG5 (IntAct/BioGRID) [PMID 26186194, 28514442]; GYG1 (IntAct/BioGRID) [PMID 26186194, 28514442]; GYS1 (IntAct/BioGRID) [PMID 26186194, 28330616, 28514442, 33961781]; GYS2 (IntAct/BioGRID) [PMID 26186194, 28514442]; HNF4A (BIND) [PMID 14988562]; LACRT (IntAct/BioGRID) [PMID 26186194, 28514442, 33961781]; LIMA1 (IntAct/BioGRID) [PMID 28330616]; LONRF1 (IntAct/BioGRID) [PMID 32296183]; LXN (IntAct/BioGRID) [PMID 32296183]; MYO1B (IntAct/BioGRID) [PMID 28330616]; MYO1C (IntAct/BioGRID) [PMID 28330616]; MYO6 (IntAct/BioGRID) [PMID 28330616]; NHLRC1 (BioGRID) [PMID 18029386, 18070875]; PCNA (IntAct) [PMID 26030842]; PHKB (IntAct/BioGRID) [PMID 28330616]; PHKG2 (IntAct/BioGRID) [PMID 28330616]; PPP1CA (IntAct/BioGRID) [PMID 22321011, 28330616, 32296183].
PPP1R3C interacts with PPP1CB (IntAct/BioGRID) [PMID 25416956, 28330616, 32296183]; PPP1CC (IntAct/BioGRID) [PMID 23080069, 28330616, 32296183]; PPP1R3D (IntAct/BioGRID) [PMID 26186194, 28514442, 33961781]; PRKAA2 (BioGRID) [PMID 19171932]; PRKAB2 (BioGRID) [PMID 19171932]; SGTA (IntAct/BioGRID) [PMID 21900206]; STBD1 (IntAct/BioGRID) [PMID 26186194, 28514442, 33961781]; TPM4 (IntAct/BioGRID) [PMID 28330616]; TXNRD2 (IntAct/BioGRID) [PMID 26186194, 28514442].